CLOTHIAPINE
Homo sapiens, Probes & Drugs

Targets (27):
- KCNH2 (potassium voltage-gated channel subfamily H member 2): biochemical pActivity 5.39
- DRD2 (dopamine receptor D2): biochemical pActivity 6.7; cellular pActivity 9.31
- OPRM1 (opioid receptor mu 1): biochemical pActivity 5.46
- SLC6A3 (solute carrier family 6 member 3): biochemical pActivity 5.44
- CHRM5 (cholinergic receptor muscarinic 5): biochemical pActivity 6.87
- OPRD1 (opioid receptor delta 1): biochemical pActivity 4.66
- HRH1 (histamine receptor H1): biochemical pActivity 7.7; cellular pActivity 6.2
- HTR7 (5-hydroxytryptamine receptor 7): biochemical pActivity 8.37
- HTR1A (5-hydroxytryptamine receptor 1A): biochemical pActivity 4.92
- HTR2A (5-hydroxytryptamine receptor 2A): antagonist; biochemical pActivity 9.23; drug target
- CHRM4 (cholinergic receptor muscarinic 4): biochemical pActivity 6.87
- DRD1 (dopamine receptor D1): biochemical pActivity 8.21
- ADRA1A (adrenoceptor alpha 1A): cellular pActivity 6.96
- ADRA2C (adrenoceptor alpha 2C): biochemical pActivity 5.68
- HTR6 (5-hydroxytryptamine receptor 6): biochemical pActivity 7.8
- CHRM3 (cholinergic receptor muscarinic 3): biochemical pActivity 6.87
- HTR2B (5-hydroxytryptamine receptor 2B): antagonist; biochemical pActivity 9.23; drug target
- LMNA (lamin A/C): biochemical pActivity 7.7
- ADRA2B (adrenoceptor alpha 2B): biochemical pActivity 5.89
- ADRA2A (adrenoceptor alpha 2A): biochemical pActivity 5.46
- HTR3A (5-hydroxytryptamine receptor 3A): biochemical pActivity 5.05
- HTR2C (5-hydroxytryptamine receptor 2C): antagonist; biochemical pActivity 9.23; drug target
- CHRM2 (cholinergic receptor muscarinic 2): biochemical pActivity 6.87
- SLC6A2 (solute carrier family 6 member 2): biochemical pActivity 6.12
- DRD3 (dopamine receptor D3): biochemical pActivity 7.34
- CHRM1 (cholinergic receptor muscarinic 1): biochemical pActivity 6.87
- SLC6A4 (solute carrier family 6 member 4): biochemical pActivity 5.31
